HCC4006
Homo sapiens, Harmonizome dataset Klijn et al., Nat. Biotechnol., 2015 Cell Line Gene Expression Profiles

Set type: cell line
Association: gene-cell line associations by differential expression of gene across cell lines
Measurement: gene expression by RNA-seq

High expression (631):
ABTB2, COG7, TCP11L1, PGCKA1, DNAH3, CAPRIN1, EIF3M, GALNT10, TNRC6A, QSER1, PTPN21, RRN3, LINC00294, UBFD1, FBXO3, MORF4L2-AS1, TRAFD1, SLC35A2, MBOAT7, FAF2, DGLUCY, CD59, FHL2, DCTN5, SH2B1,
TRAF6, NAT10, ZNF839, NRDE2, TRIO, DAPK2, TCEAL8, ZNF41, CCDC120, APIP, STX4, MCTS1, ZC3H14, PRRG4, OTUD5, NUDCD3, SLC29A3, PFKFB3, PDHX, AP4S1, PTPRK, CCNK, KLHDC2, TRIM44, PMEPA1,
MAGT1, EAPP, ERN2, PPP4C, CCDC73, RASGRF1, LOC100131691, IDS, YKT6, MAP4K5, ATG4A, COMMD9, LIMCH1, REPS2, TMC4, SLC35E1, ZZEF1, ADCY4, TRIP11, ZNF646, WDR45, SPOCK2, CD2BP2, VPS35L, TRAPPC6B,
SAMD4A, GRIN2D, RNF40, RAC1, SPATA7, RELL1, GMFB, XIAP, CD44, RLIM, ATG2B, HIPK3, IDUA, CSNK1A1, GOLGA5, CDR2, TP53, PRICKLE3, SRCAP, STOML1, INPP5K, SYT12, CDC37L1, IK, MARF1,
FBXL19, DNAH5, FAM199X, LENG8, RUSF1, KLHL28, BLZF1, TAF1, ATRX, PSMD10, PICALM, FAM149B1, HECTD1, JUNB, RABEP2, MICALL2, MORF4L2, FOCAD, IL13RA1, YPEL3, ZNF865, ARHGAP1, SLC9A7, ATG14, FBXO38,
CAT, ZNF75D, FBRS, ARFIP2, PIGA, EEF2K, BTBD7, FBXO34, TNFSF10, TMEM41B, EHF, EARS2, RPL13AP20, PLAAT4, PGGHG, CA5BP1, NEK11, NDUFS4, CINP, DDX24, CDH23, MUC20, LCMT1, TMOD3, ITGA2,
YIPF5, TRIM41, SCFD1, GRIPAP1, RPH3AL, ANXA7, SAP30L-AS1, RNF121, LOC100653137, PJA1, ITPRIPL2, KRT7, GOLGA6L5P, ZNF609, SLC5A2, METTL16, PQBP1, DND1, RBMS2, BRCC3, YY1, TSC2, SYT15, SNX12, PIN4,
EIF2AK1, PHAX, TMSB4X, TTC3P1, TTC8, SYNPO, PURB, BCLAF3, SCAMP2, AP4E1, CCDC22, RARS1, PRPF3, PCDHB13, KRT80, ACP6, SIDT1, PCDH1, PYCARD, LENG9, LINC00933, ENDOV, DHRS3, PRPF18, STEEP1,
PYCARD-AS1, PGM2L1, TRIM6-TRIM34, RASGRP1, MVP, MYADM, COL4A3, KNOP1, LBH, TMEM63B, KTN1, PDXK, PDXDC1, CTPS2, CTR9, CCDC90B, ZNF75A, MRTFB, RAI1, CHIC1, PMM2, HNRNPUL1, ATOSA, CTSH, AMPD3,
CTSZ, SPICE1, COL4A4, SLC1A1, SERPINH1, EIF4G2, NYNRIN, PDZD11, TUBA4A, FSCN2, PARN, ZBED5, HSPA6, ZNF785, FNDC3B, RBM22, SLC25A5, TCEAL9, ZSWIM4, G2E3, YIPF6, ZNF629, SGSH, SOS2, GALNT12,
CAPNS1, LENG1, TCEAL4, TMC7, KPNA1, UBE2Q2P1, MCU, USP11, PRRC1, TMEM9B, SYTL2, BBX, PALB2, ZRSR2, KCNMB4, GSTM1, ECD, ATOH8, FBXW11, TMX1, STRN3, GSKIP, SEPTIN7, AMIGO2, PPP4R3A,
RPL36AL, ZSCAN31, WDR44, MBOAT2, EEF1A2, JPH3, ERI2, TTLL11, NEURL1B, CRK, PSMA6, MFAP3, HARS1, ANKRD50, KCTD11, XRCC1, GPRC5A, DEDD2, CDC50A, PSMC1, ATF6B, SLC25A5-AS1, IGBP1, PBDC1, PDCD6,
IL15RA, UBAP1, PRR14, LTN1, SEMA7A, SEC61G, UBE2A, SCRN1, CRLF1, FLJ23867, LEO1, BEX3, PAPSS2, GOLGB1, USP40, APP, TMCC1, ZNF579, TMEM129, LSG1, NHS, TRIM34, ARMCX6, TDP1, TMEM175,
INPP4B, DAAM1, RBBP7, BRMS1L, PLGRKT, SEL1L, NCF2, TMC5, MAML2, PCED1B, TBC1D10B, BAZ1A, RNF145, CHM, NDUFAB1, CDH3, ZBTB4, OSBPL7, DENND2B, SYTL1, DHX29, RBAKDN, LRP5L, RIC1, SYAP1,
ZNF48, CALM1, AFAP1-AS1, FRMD3, RIN3, OVCA2, THUMPD1, ALPK3, SLC49A3, MAP3K2, NEMF, GDE1, FUBP3, UBR7, RPGRIP1, PRPF6, SLC35B2, GPKOW, C1orf116, FUNDC1, NSMCE1, SNX1, EPHB2, FAM32A, WDR55,
RHBDL2, SMIM14, LEMD2, BCL7C, PGK1, STX10, MOAP1, BRWD3, MRPL17, ZNF213, GP6, ZNF784, ZNF132, SPOCK1, INTS1, LGALS9, IGFBP3, IFI27L2, ADAT1, KDELR2, BORCS6, DPP8, CDK13, TFPT, HERPUD2,
MIR762, ZFP36L1, TSPAN6, SLU7, ROGDI, CLTB, TAX1BP3, GCGR, HARS2, DDX23, RALA, GET4, RNF141, ARMC5, CD55, TMED9, NT5C2, PHKA1, SLC60A1, BOD1L1, OCIAD2, EPS8L2, CNKSR1, LGALS8-AS1, IFIT2,
MAT2B, PLK1, LGMN, VASN, PGAM2, MIEF2, TGFB2, LINC00342, SUN1, BCKDHA, PGRMC1, UQCC4, ZNF544, LPCAT1, MEX3D, GNB5, SNRNP200, TOR1A, CLSTN1, VWA5A, ABCC1, SPECC1, MGLL, SEC23A, GALR2,
PCDHB14, PHF23, GPR75-ASB3, TGFBI, SH2D3A, RRN3P3, PML, ZNF185, TNRC18, ING4, QSOX1, SMPD1, SUSD1, CREB3, FBXL18, CCDC6, ACBD3, CD274, ASB3, CCNO, TTC1, STX16-NPEPL1, ZNF580, WDR20, KCTD5,
B3GNT9, COPB2, VPS53, NET1, CXorf38, SENP8, PIK3IP1, KATNIP, CXCL16, SLC67A1-AS, BMF, SKIL, TRIM6, ATXN3, SOCS4, SYTL4, XRN2, WDR73, IQSEC2, INTS4, BTBD10, GLIS2, ISY1-RAB43, SLC4A11, SPATA6L,
DIAPH1, ARSD, SLC67A1, OTULIN, CNOT3, MYO9A, BMP1, RCOR1, ERO1A, ACHE, ZDHHC21, PLXNB2, PPP2R5C, LFNG, DBP, CACNA1H, UBA1, SRP54, DPH1, ATP9A, TJP2, USP27X, RARRES1, ARF6, TPBG,
PLXNB3, LOC100128979, HAPSTR1, FSTL3, MTMR1, HCLS1, TSPAN15, OFD1, EPS8L1, TRIM5, TUBB1, TRMT2B, TRIM78P, SPTB, SNX18, GRAMD2A, GPBP1, NDEL1, GALNT2, GAK, COL4A2, CNOT8, EXOC3, TSEN34, NTN4,
ZBTB9, P2RX5-TAX1BP3, RSRP1, SAMD12, RAB9A, ADGRG2, TSPAN13, CTNND1, ANK3, CDC42BPG, TMEM102, CGRRF1, SPINT1, WRAP53, TMX2-CTNND1, SLC25A43, EDC3, PARP9, TNFRSF18, MAPK1IP1L, RBM41, DDX47, BAK1, CSNK1D, CIRSR,
PLCXD2, PRAF2, SLC26A1, NINL, FAM220A, PITPNM3, CDIPT, CAB39, KLHL5, TECPR2, PSMC6, DHX15, ZNF776, GTF3C1, RNASEL, ZNF552, CHAD, FLII, FBN1, CCDC57, LGALS3BP, WWC2, MAN2B2, PIK3CA, GNPNAT1,
DBNL, RNF135, LGALS8, MRTFA, CLTRN, PDE5A, C3orf52, PPL, SOX4, TTC14, PRPF31, PRR5-ARHGAP8, ISY1, PROM2, STING1, TAX1BP1, KRABD5, NFIC, ZBTB33, PLEKHA7, RHBDF1, RTL8B, ITGB5, ULBP2, F8,
ATXN10, STK11IP, CD46, NPDC1, PDE6B, HAPLN3

Low expression (931):
PLD6 ASIP IMPA1 ZNF473 TRMT61B WDR19 GTSE1-DT PHF20 CAGE1 LOC285819 CNNM2 MYO1H ENTPD1-AS1 DLEU1 FER1L5 UQCC1 SPDYA ENTPD1 EIF4EBP3 ZSCAN5A ACTA1 ARL2 TBC1D22B NUP62 ALAS1
LINC00852 LSM2 SELENOS OGG1 JAGN1 PIGU MEGF11 LOC728715 ARL2-SNX15 POLR1C LRRIQ3 NEK10 ADCY10P1 NCOA6 MRPS25 SMIM13 SNHG17 DPH5 GHRL PPP2R5D METTL4 CEP76 LARS2 SNORD98 RNF8
DHX35 TRAM2-AS1 ACP4 PTCD3 NDRG3 SAXO6 ACTR5 LETMD1 RBM19 XPO5 SNORD32A TLR9 TERF1 SNORA33 CCDC146 RNFT1 CCHCR1 SLC35A4 C19orf48P H4C3 NGLY1 SEC11C ELMO2 MT-TI ZSCAN5B
LOC645405 CMTR1 MAPKBP1 TOMM34 EIF2S2 LYRM4 AHCY SAXO2 AP3M2 SNORA71A DIMT1 RPL7 ELP6 RPSA TMEM68 H4C5 FGD5-AS1 TMEM14B SYS1 AFG3L2 CENPQ TSEN2 PUS7 TGS1 GLO1
ZNF318 HACL1 BYSL TRPC4AP WFDC21P FMNL3 LOC401052 CSE1L SNORA62 THTPA UBE2V1 PHF7 CAPN7 SLC16A6 TEX2 BRF2 E2F3 TCEA1 LOC390806 COL5A3 HIC2 PEDS1-UBE2V1 PPP2R1A RBL1 TMEM70
MRPS18A LINC01963 MGC72080 CCDC167 MTHFD2L TTC21B CDKAL1 SNHG6 FAAP24 BCL2 C2orf69 SLA2 SNORD1A ACAT1 UQCRC1 TIPIN TBC1D31 SNORA53 H4C8 STAC2 CDK5RAP1 RBM44 DFFA RBM12 GATB
CIDECP1 DLEU2L ABHD16A RPUSD3 SPIDR SPRYD4 AAR2 MCMDC2 TARS2 IL4I1 C22orf39 CEP250 EEF1AKMT2 KCNIP2-AS1 FITM2 RPL13AP5 GFI1 AOC2 XTBD1 PCGF6 RSPH4A PMS1 PTGDR2 RBBP8 PDRG1
AGBL3 LOC100289098 NDUFV2 ZSWIM1 SLC4A5 RPS11 ICE2 TP53RK ZMYND10 LOC730101 PDXP NDUFAF3 TRAF3IP2-AS1 RPRD1B MRPS28 SNORA68 SCAP MAD2L1BP ZRANB3 NFS1 EMC3-AS1 RAD51D TMEM217 GLYCTK TMEM97
GHRLOS MPHOSPH9 H3C10 XYLB NUP153 MIR4737 LRGUK SNRNP48 SEH1L POLR1HASP SFMBT1 ANGPT2 SCARNA10 SNORD46 ZNF616 ARMC2 NAF1 TP53TG5 FBXL13 RITA1 MYH7B DLEU2 TMEM218 CDC25A DDX11-AS1
PPIL1 SIRT5 ACOT8 WDR38 SLC35G1 ZNF169 INTS10 NR1H3 ITGA9 LOC100287042 RALGAPB VRK3 WHAMMP3 GMNN MIR4271 FSD1L CKMT2 PEBP1 ZFAS1 ERGIC3 LOC728743 ZAN SRPK1 SNORD24 ACADSB
DHX30 SNORD83A EIF1B-AS1 GSS SLC3A1 ACYP1 NORAD E2F6 MT-TQ FRS3 IFT52 TCFL5 SFXN4 MORN2 ARMC1 H2BC17 CEP85 CKMT2-AS1 KIAA1328 STXBP4 MT-TN RBM48 MIR4751 SERAC1 ODC1
ARMH3 IFT56 FAN1 SNORD16 KCTD20 LOC100294145 RALY SEMA6A SMC3 TTLL9 CRELD1 LOC100130219 CC2D2B PEX5 SNORD4A LOC401068 LIG3 SNORA27 SNORD103A PDE12 NODAL DARS2 MRPL15 FOXO3B METTL21A
SLC35D4 CTNNBL1 AKR7L RPL19P12 THAP7-AS1 CLGN SMCHD1 PPM1D SNORD18B SLC26A4 SLC25A38 C19orf73 NECAB3 MRPL2 EIF1B MIR4315-1 USP2-AS1 LOC389247 ZKSCAN3 TTC41P RAB23 NDUFAF4 DPM1 PPM1E CCDC138
RPS28 SIK3 RIMOC1 CSPP1 MTMR10 SLC4A9 PMS2P4 MCUR1 SPATA2 TLK2 TANGO6 ATP5MC1 TDRD3 ATXN7L2 MIR4741 PSTK C3orf62 NCOA5 MRAP DNAJC30 DCP1A CBFA2T2 ANAPC7 MTERF2 EPCIP-AS1
TBC1D32 SLC68A1 BRPF1 DSN1 KANK3 EFL1 SNORA44 RBIS ST3GAL2 PAXBP1-AS1 RPLP0 RPN2 SNORD52 SRM TIMM44 C6orf47 SGK2 TNFSF4 ZNF546 LOC100630918 SNX16 ZBTB24 NSUN6 ITGA10 FAM216A
ATF5 LOC100505932 SNORD54 FANCD2OS MLLT10 GPANK1 MTCH2 ZNF438 GRIN3A RPL13A RNF138P1 LOC407835 KCTD7 GOT1 MAMSTR CYB5R5 PSMC3IP TSFM EEF1E1-BLOC1S5 NAP1L1 APOO KLHL10 SACM1L TMEM69 UBE2C
FABP3 MIPEPP3 DRC1 ZNF611 COIL MT-TF RPL14 H2AC20 TMEM38B LOC389831 PRMT1 SUV39H2 BRK1 KLRG1 SLC16A1 MT-TL1 UQCC6 B4GALT5 MTFR1 TBCC ATP2A2 RNF32 TTI1 CFAP36 ZNF335
DTNBP1 UTP18 VKORC1L1 AGBL5 CORT SFXN2 ACOT13 LOC100506207 SNHG4 SNORA71C RPL7L1 MRPS5 PFKFB1 AZI2 GNL3 PRO0611 SS18L2 CACNB2 SLC25A19 DCAF16 PREPL CSKMT CUL1 SMIM8 CNPY4
H1-4 RPL23A BRD2 ALDH4A1 RIOK1 POMGNT2 ARFGEF2 STK4 GTF2IRD1P1 POU6F1 SCARNA12 ABHD6 LOC100335030 NELFE TCTN3 PELI3 MCM4 PSMG4 MON1A MYOM1 SGO1 PRRC2A COX7A2L GUSBP4 COPRS
TTC28-AS1 SYCE2 PPP1CC SETMAR LSM10 FARS2 SNORD83B TRIM39 FANCE SNORD88C IPO5 SNORD69 CPNE1 HSPA4L FAM53C NUS1 TAF4B ZKSCAN4 DNTTIP1 LOC399900 RPS20 SCAMP1-AS1 SLC26A6 MAK CDC7
ST3GAL3 ZSCAN16-AS1 NOL7 TRAIP COA7 SNHG32 SYCP3 ADNP CTRL TAF5 RPL18A EIF2B3 PINX1 SLC25A26 PDHB PCBP1-AS1 H2BC4 TPI1P2 LOC100652768 LOC100506459 PTRH1 CLHC1 C11orf16 RGS5 SKA1
RRP9 NCKIPSD CD320 RHBDD3 MAPRE1 BCS1L TMEM60 TMC3 ARSG B3GNT1 POLR3G ZRANB2-AS1 ROMO1 SKOR1 SUPT3H ZC3HC1 EEF1E1 MTERF3 PRDX3 RNF114 CCDC86 PPIL6 IMMP1L KIAA0319 SLC39A10
LOC100507250 GYS1 IDH3A SNORD100 TRIM39-RPP21 PIGH FTH1P3 ZNF180 RFXAP KLHL15 MANEA ABT1 LRRC74BNL H2BC15 H2AC11 RN7SL2 DNAH6 FAM161A TBC1D5 PPOX GPAM VARS1 PPIF TNKS2-DT ISCA1
FANCD2 SEMA4G ACTR3B AIP SNORD19 SNHG11 FBXO43 MYC SNORD22 FBL POM121C EEF1A1 SLC25A33 DYNLRB1 E2F1 CCDC163 HSF2 PA2G4 DNAJC25 AGO1 AKR7A3 AGPAT5 TATDN3 PAK1IP1 ALMS1P1
ARRDC3-AS1 SLC18A2 BPNT2 VDAC3 SCARNA2 BRIP1 MT-TY TEX14 RAB29 TAF8 MED20 SPEF1 SNORD88B DHRS4-AS1 WASHC1 DNAJC24 SLC5A6 CALM3 MT-TV MIR1204 MSH5 CLUL1 ZNF432 PTCD1 LRRC23
SRF ZNF37A FBXO22-AS1 TTC32 BORCS5 RPP21 GIT1 ABCG5 RSKR PTPN1 KDM4A-AS1 LOC654342 CCDC66 EHMT2 CCNH SMIM11 MAD2L2 ZNF143 TRIM9 ZSCAN26 H2AC7 LINC00662 MT-TC GPATCH3 LINC00938
PTDSS1 RMDN1 POLH TTC27 TLDC2 HYAL3 PIH1D2 CIDEC GLI1 GTPBP6 SCARB1 UTP20 TMEM161A ZCWPW1 LOC646999 WDPCP MSH5-SAPCD1 ZNF321P SNRPC LOC100507634 RAB30-DT BTRC CLASP2 NME1 EEF1AKMT1
SMG8 ATP6V1B2 SLC5A4 CAMK1 LOC100507053 ATP6AP1L RTTN DYNC1LI1 TRIM52-AS1 DXO HACE1 STX2 SSR1 PLTP SNRNP40 PAXIP1-AS2 PLCB1 STXBP5L SNRK CENPM CAPS2 LOC283693 E2F5 CHD1L ATP5MF-PTCD1
KAT6A SEC22C GMFG RPL23AP7 MMS19 CDC25C SLFNL1-AS1 MRPL40 GPR3 KPTN AATF POM121 TEX10 DDX28 IL16 ENOSF1 DTX2P1-UPK3BP1-PMS2P11 TSPAN33 SESN1 ZNF273 VCF2 SPATC1L TMEM168 ZFP69B ANAPC5
TESK2 SAYSD1 PAQR5 NUSAP1 HILPDA ZBED3-AS1 FBXO9 SAPCD1 FAM76A MRPL37 MIR3658 H3C4 SSX2IP RSAD1 NRF1 SRP54-AS1 NPM3 MIR4750 UBE2T ZNF271P CENPU ANKRD39 TBCA SNORD87 ZNF706
SLC35E3 CDADC1 RAB11FIP2 TMEM120A WRNIP1 LCA5L TIMM21 MAFG-AS1 CCDC51 LOC400927 CHPT1 FLACC1 REP15 NT5DC3 MACIR GLB1L RFT1 TOMM6 ASXL1 MNS1 AGTPBP1 THUMPD3-AS1 CHCHD4 SNORD59B RMC1
FDX2 ESCO2 STARD9 C10orf88 LRRC69 NAE1 EXOSC9 SNORD35B AKAP5 ZNF519 TIGD3 SERPINF1 LOC100506124 RPS3A WDR47 SLC22A1 LYPLA1 SLC9A8 LIN7B GCSH CFAP157 DHFR2 OXNAD1 DUS2 TSACC
R3HCC1L SPDYE3 MAPK14 ATP5F1B LNP1 ZNF189 ITGB1BP1 MED24 TEFM NLE1 SLC25A20 NUTM2A-AS1 COA3 RPL23AP53 DUS4L STAG3L3 AIRIM MAP1A MRPL34 LOC100507291 ZNF625-ZNF20 ZNF691 NFYA PCIF1 TEX56P
EFCAB7 RNF157-AS1 SNAI3-AS1 PPP3CC MED25 TYMS ZNF391 ZNF852 AKR7A2 ASRGL1 EDEM2 SNX21 MIR4695 POLR1G AQP11 IQUB STARD7-AS1 PI4KAP2 MAP3K10 NT5C3B SMYD5 PTCH2 KIZ MBLAC2 TLL2
NUCB2 ZNF833P KBTBD6 LANCL1 STAB2 C12orf43 GGH SLC7A5P1 TMEM14C TMEM201 MIR1226 LOH12CR2 ERAL1 RAB36 CCDC102B SMPD2 MMACHC RRP7BP CBX3P2 HSDL2-AS1 H1-2 ABCA11P MIR4453HG SLC3A2 C2orf76
RAD17 ZNF136 PDSS2 HSPA9 TAMM41 OXSM GK MTHFSD ANKRD13B ZNF589 MT-TA PTPRG-AS1 ZNF600 TOE1 CFAP43 KASH5 PNPT1 MIIP DHX34 C1orf162 MROH8 MRPS27 CENPS-CORT LRRC46 NAIP
SNORD36A OSGEP TRNT1 IQCC SNORD67 SKP2 KIF15 BOLA3 ITPR1 RPLP1 SLC39A3 KIAA1586 LRRFIP2 TMEM169 HERC2P10 SNORD50A ZEB1-AS1 KIF24 FLJ41757 WDCP CDK5R1 TPK1 CCDC124 RBM6 ZSCAN21
COPS6 NEK4 WDR12 C14orf93 PROX2 NEIL2
